# abnormal sperm flagellum morphology

Organism: Mus musculus
Source: Mouse Genome Informatics, Mammalian Phenotype annotations of single-gene genotypes

any structural anomaly of the whiplike posterior filiform portion of the spermatozoon composed of a number of cytoskeletal elements whose proper assembly is critical for sperm motility; the mammalian flagellum is structurally divided into four major parts: the connecting piece, the midpiece, the principal piece, and the end piece

Genes whose perturbation gives this phenotype (142):
- Tekt4 (tektin 4): Tekt4<tm1Zuk>/Tekt4<tm1Zuk> PMID:17244819
- Ttc21a (tetratricopeptide repeat domain 21A): Ttc21a<em1Fzh>/Ttc21a<em1Fzh> PMID:30929735
- Styxl1 (serine/threonine/tyrosine interacting-like 1): Styxl1<em1Xjg>/Styxl1<em1Xjg> PMID:38168070
- 4930463O16Rik (RIKEN cDNA 4930463O16 gene): 4930463O16Rik<em1Bmpe>/4930463O16Rik<em1Bmpe> PMID:34277642
- Capza3 (capping actin protein of muscle Z-line subunit alpha 3): Capza3<repro32>/Capza3<repro32>
- Cfap44 (cilia and flagella associated protein 44): Cfap44<em1Fzh>/Cfap44<em1Fzh> PMID:28552195
- Cfap43 (cilia and flagella associated protein 43): Cfap43<em1Pfr>/Cfap43<em1Pfr> PMID:29449551; Cfap43<em1Fzh>/Cfap43<em1Fzh> PMID:28552195; Cfap43<em2Fzh>/Cfap43<em2Fzh> PMID:28552195; 1 more
- Fsip2 (fibrous sheath-interacting protein 2): Fsip2<em1Nali>/Fsip2<em1Nali> PMID:34125190
- Cep131 (centrosomal protein 131): Cep131<Gt(CC0635)Wtsi>/Cep131<Gt(CC0635)Wtsi> PMID:24415959
- Cfap61 (cilia and flagella associated protein 61): Cfap61<em1Mngx>/Cfap61<em1Mngx> PMID:34792097; Cfap61<em1Yqt>/Cfap61<em1Yqt> PMID:35387802
- Dynlt2a1 (dynein light chain Tctex-type 2A1): Dynlt2a1<tm1June>/Dynlt2a1<tm1June> PMID:19778998
- Pfn4 (profilin family, member 4): Pfn4<em1Hsc>/Pfn4<em1Hsc> PMID:35950913; Pfn4<em2Hsc>/Pfn4<em2Hsc> PMID:35950913
- Tex44 (testis expressed 44): Tex44<em1Sbbx>/Tex44<em1Sbbx> PMID:38750428
- Arl2bp (ADP-ribosylation factor-like 2 binding protein): Arl2bp<em1Visu>/Arl2bp<em1Visu> PMID:31425546
- Cep72 (centrosomal protein 72): Cep72<em1Lmgg>/Cep72<em1Lmgg> PMID:36277211
- Dnah2 (dynein, axonemal, heavy chain 2): Dnah2<em1(IMPC)Tcp>/Dnah2<em1(IMPC)Tcp> PMID:33968937
- Pfn3 (profilin 3): Pfn3<em1Hsc>/Pfn3<em1Hsc> PMID:34869336; Pfn3<em2Hsc>/Pfn3<em2Hsc> PMID:34869336; Pfn3<em3Hsc>/Pfn3<em3Hsc> PMID:34869336
- Dnah8 (dynein, axonemal, heavy chain 8): Dnah8<em1Osb>/Dnah8<em1Osb> PMID:32619401
- Katnb1 (katanin p80 (WD40-containing) subunit B 1): Katnb1<taily>/Katnb1<taily> PMID:22654669
- Slc22a14 (solute carrier family 22 (organic cation transporter), member 14): Slc22a14<em1Fjw>/Slc22a14<em1Fjw> PMID:27811987
- Efcab9 (EF-hand calcium binding domain 9): Efcab9<em1Chng>/Efcab9<em1Chng> PMID:31056283
- Cabcoco1 (ciliary associated calcium binding coiled-coil 1): Cabcoco1<em1Gaof>/Cabcoco1<em1Gaof> PMID:37601242
- Cfap69 (cilia and flagella associated protein 69): Cfap69<em1Fzh>/Cfap69<em1Fzh> PMID:30415212; Cfap69<tm1b(KOMP)Wtsi>/Cfap69<tm1b(KOMP)Wtsi> PMID:29606301
- Zpbp (zona pellucida binding protein): Zpbp<tm1Zuk>/Zpbp<tm1Zuk> PMID:17664285
- Ccdc146 (coiled-coil domain containing 146): Ccdc146<em1Cya>/Ccdc146<em1Cya> PMID:38038747
- Fbxo24 (F-box protein 24): Fbxo24<em1Syu>/Fbxo24<em1Syu> PMID:38470475
- Spata6 (spermatogenesis associated 6): Spata6<tm1a(KOMP)Wtsi>/Spata6<tm1a(KOMP)Wtsi> PMID:25605924
- Grid2 (glutamate receptor, ionotropic, delta 2): Grid2<ho-Jwg>/Grid2<ho-Jwg> PMID:1689261
- Ube2b (ubiquitin-conjugating enzyme E2B): Ube2b<tm1Jhjh>/Ube2b<tm1Jhjh> PMID:12784252
- Tulp2 (TUB like protein 2): Tulp2<em1Zfhu>/Tulp2<em1Zfhu> PMID:40009443
- Spmap2 (sperm microtubule associated protein 2): Spmap2<Tg(PDE5A)1Ynk>/Spmap2<Tg(PDE5A)1Ynk> PMID:10747865
- Stk33 (serine/threonine kinase 33): Stk33<tm1.2Csll>/Stk33<tm1.2Csll> PMID:29155043
- Fam50b (family with sequence similarity 50, member B): Fam50b<em1Zfhu>/Fam50b<em1Zfhu> PMID:40009443
- Lrrc46 (leucine rich repeat containing 46): Lrrc46<em1Cya>/Lrrc46<em1Cya> PMID:35955660
- Ift56 (intraflagellar transport 56): Ift56<hop>/Ift56<hop> PMID:5088020
- Ccdc181 (coiled-coil domain containing 181): Ccdc181<em1Qsh>/Ccdc181<em1Qsh> PMID:39245650
- Clip1 (CAP-GLY domain containing linker protein 1): Clip1<tm1Gal>/Clip1<tm1Gal> PMID:16230537
- Nectin2 (nectin cell adhesion molecule 2): Nectin2<tm1Vrr>/Nectin2<tm1Vrr> PMID:10733589
- Lrp8 (low density lipoprotein receptor-related protein 8, apolipoprotein e receptor): Lrp8<tm1Her>/Lrp8<tm1Her> PMID:12695510
- Camk4 (calcium/calmodulin-dependent protein kinase IV): Camk4<tm1Arm>/Camk4<tm1Arm> PMID:10932193
- Drc7 (dynein regulatory complex subunit 7): Drc7<tm1.1Osb>/Drc7<tm1.1Osb> PMID:31961863
- Spata20 (spermatogenesis associated 20): Spata20<Tn(pb-Act-RFP)1.1Zhu>/Spata20<Tn(pb-Act-RFP)1.1Zhu> PMID:29247744
- Sirt1 (sirtuin 1): Sirt1<tm1Mcby>/Sirt1<tm1Mcby> PMID:12482959
- Rsph1 (radial spoke head 1 homolog (Chlamydomonas)): Rsph1<tm1Htan>/Rsph1<tm1Htan> PMID:18453535
- Gmcl1 (germ cell-less, spermatogenesis associated 1): Gmcl1<tm1Nkn>/Gmcl1<tm1Nkn> PMID:12556490; Gmcl1<Gt(OST6847)Lex>/Gmcl1<Gt(OST6847)Lex> PMID:12556490
- Fsip1 (fibrous sheath-interacting protein 1): Fsip1<em1Nali>/Fsip1<em1Nali> PMID:33901807
- Cep128 (centrosomal protein 128): Cep128<em1Fzh>/Cep128<em1Fzh> PMID:35296684; Cep128<em2Fzh>/Cep128<em2Fzh> PMID:35296684
- Spata16 (spermatogenesis associated 16): Spata16<em2Osb>/Spata16<em2Osb> PMID:29065458
- Hmga2 (high mobility group AT-hook 2): Hmga2<em1Sson>/Hmga2<em1Sson> PMID:34878116
- Ccdc63 (coiled-coil domain containing 63): Ccdc63<em1Osb>/Ccdc63<em1Osb> PMID:26501274
- Dnhd1 (dynein heavy chain domain 1): Dnhd1<em1Glin>/Dnhd1<em1Glin> PMID:34932939
- Cct6b (chaperonin containing TCP1 subunit 6B): Cct6b<em1Jsha>/Cct6b<em1Jsha> PMID:34141486
- Tssk3 (testis-specific serine kinase 3): Tssk3<em1Amsa>/Tssk3<em1Amsa> PMID:34623009
- Cfap65 (cilia and flagella associated protein 65): Cfap65<em1Yqt>/Cfap65<em1Yqt> PMID:34231842
- Bscl2 (BSCL2 lipid droplet biogenesis associated, seipin): Bscl2<tm1.2Gliu>/Bscl2<tm1.2Gliu> PMID:24778225
- Cetn1 (centrin 1): Cetn1<tm1.1Wbae>/Cetn1<tm1.1Wbae> PMID:23641067
- Qki (quaking, KH domain containing RNA binding): Qki<qk-v>/Qki<qk-v> PMID:14757819
- Ccdc183 (coiled-coil domain containing 183): Ccdc183<em1Osb>/Ccdc183<em1Osb> PMID:37882665
- Iqcg (IQ motif containing G): Iqcg<tm1a(EUCOMM)Wtsi>/Iqcg<tm1a(EUCOMM)Wtsi> PMID:24849454
- Tbc1d21 (TBC1 domain family, member 21): Tbc1d21<tm1.1Yhln>/Tbc1d21<tm1.1Yhln> PMID:32976492
- Prss55 (serine protease 55): Prss55<em1Huizh>/Prss55<em1Huizh> PMID:33417308
- Ccdc159 (coiled-coil domain containing 159): Ccdc159<em1Yingz>/Ccdc159<em1Yingz> PMID:38236177
- Nphp1 (nephronophthisis 1 (juvenile) homolog (human)): Nphp1<tm1.1Hung>/Nphp1<tm1.1Hung> PMID:18684731
- Armc2 (armadillo repeat containing 2): Armc2<em1Pfr>/Armc2<em1Pfr> PMID:30686508
- Krt19 (keratin 19): Krt19<tm1Alki>/Krt19<tm1Alki> PMID:16015579; Krt19<tm1Alki>/Krt19<+> PMID:16015579
- Cfap119 (cilia and flagella associated protein 119): Cfap119<em1Gaof>/Cfap119<em1Gaof> PMID:37601242
- Cfap206 (cilia and flagella associated protein 206): Cfap206<em1Yxc>/Cfap206<em1Yxc> PMID:34255152
- Dnah10 (dynein, axonemal, heavy chain 10): Dnah10<em1Yxc>/Dnah10<em1Yxc> PMID:34237282; Dnah10<em2Yxc>/Dnah10<em2Yxc> PMID:34237282
- Brdt (bromodomain, testis-specific): Brdt<tm1Djw>/Brdt<tm1Djw> PMID:17728347
- Akap4 (A kinase anchor protein 4): Akap4<tm1Eddy>/Y PMID:12167408; Akap4<em1Hqi>/Y PMID:31969357
- Spef2 (sperm flagellar 2): Spef2<bgh>/Spef2<bgh> PMID:21715716
- Cep78 (centrosomal protein 78): Cep78<em2Gpt>/Cep78<em2Gpt> PMID:36206347; Cep78<em1Xjg>/Cep78<em1Xjg> PMID:36756949
- Lztfl1 (leucine zipper transcription factor-like 1): Lztfl1<tm1e(KOMP)Wtsi>/Lztfl1<tm1e(KOMP)Wtsi> PMID:34023333
- Trim41 (tripartite motif-containing 41): Trim41<tm1Osb>/Trim41<tm1Osb> PMID:35648791
- Fshr (follicle stimulating hormone receptor): Fshr<tm1Saco>/Fshr<tm1Saco> PMID:10775161
- Fam170a (family with sequence similarity 170, member A): Fam170a<em1Osb>/Fam170a<em1Osb> PMID:32588889
- Ttc6 (tetratricopeptide repeat domain 6): Ttc6<em1Cya>/Ttc6<em1Cya> PMID:37626901
- Gykl1 (glycerol kinase-like 1): Gykl1<em#Juhu>/Gykl1<em#Juhu> PMID:28852571
- Iqch (IQ motif containing H): Iqch<em2Alfon>/Iqch<em2Alfon> PMID:36975404
- Capstert (catsper channel auxiliary subunit tau): C2cd6<tm1Jw>/C2cd6<tm1Jw> PMID:34919125
- Dlec1 (deleted in lung and esophageal cancer 1): Dlec1<em1Yogo>/Dlec1<em1Yogo> PMID:33144677
- Ccdc38 (coiled-coil domain containing 38): Ccdc38<em1Cya>/Ccdc38<em1Cya> PMID:35587122
- Brwd1 (bromodomain and WD repeat domain containing 1): Brwd1<repro5>/Brwd1<repro5> PMID:18353305
- repro3: repro3/repro3 PMID:16920728
- inft8: inft8/inft8 PMID:14711786
- Baz1a (bromodomain adjacent to zinc finger domain 1A): Baz1a<tm1.1Sky>/Baz1a<tm1.1Sky> PMID:24244200
- Cdk16 (cyclin dependent kinase 16): Cdk16<tm1.2Stge>/Cdk16<tm1.2Stge> PMID:22184064
- Spag6l (sperm associated antigen 6-like): Spag6l<tm1Jfs>/Spag6l<tm1Jfs> PMID:12167721
- Cfap157 (cilia and flagella associated protein 157): Cfap157<tm1d(EUCOMM)Hmgu>/Cfap157<tm1d(EUCOMM)Hmgu> PMID:27965440; Cfap157<tm1b(EUCOMM)Hmgu>/Cfap157<tm1b(EUCOMM)Hmgu> PMID:27965440
- Egr4 (early growth response 4): Egr4<tm1Jmi>/Egr4<tm1Jmi> PMID:10529423
- Dnaaf6rt (dynein axonemal assembly factor 6, retrotransposed): Dnaaf6rt<tm1.2Hmd>/Dnaaf6rt<tm1.2Hmd> PMID:24421334
- Drc1 (dynein regulatory complex subunit 1): Drc1<em2Mngx>/Drc1<em2Mngx> PMID:34169321; Drc1<em3Mngx>/Drc1<em3Mngx> PMID:34169321
- Mns1 (meiosis-specific nuclear structural protein 1): Mns1<tm1Jw>/Mns1<tm1Jw> PMID:22396656
- Gopc (golgi associated PDZ and coiled-coil motif containing): Gopc<tm1.1Tno>/Gopc<tm1.1Tno> PMID:17360959
- Pms2 (PMS1 homolog2, mismatch repair system component): Pms2<tm1Lisk>/Pms2<tm1Lisk> PMID:7628019
- Drc5 (dynein regulatory complex subunit 5): Tcte1<tm1a(KOMP)Wtsi>/Tcte1<tm1a(KOMP)Wtsi> PMID:28630322
- Cfap52 (cilia and flagella associated protein 52): Cfap52<em1Cya>/Cfap52<em1Cya> PMID:37236356
- Hoatz (HOATZ cilia and flagella associated protein): Hoatz<em1Seta>/Hoatz<em1Seta> PMID:32248064; Hoatz<em1Seta>/Hoatz<+> PMID:32248064
- Adgb (androglobin): Adgb<tm1d(KOMP)Wtsi>/Adgb<tm1d(KOMP)Wtsi> PMID:35700329
- Best1 (bestrophin 1): Best1<tm1Web>/Best1<tm1Web> PMID:25941382
- Rpl39l (ribosomal protein L39-like): Rpl39l<em1Hqi>/Rpl39l<em1Hqi> PMID:34825148
- Spaca1 (sperm acrosome associated 1): Spaca1<tm1.1Osb>/Spaca1<tm1.1Osb> PMID:22949614
- Zdhhc19 (zinc finger, DHHC domain containing 19): Zdhhc19<em1Mngx>/Zdhhc19<em1Mngx> PMID:34897408
- Prss21 (serine protease 21): Prss21<tm1Anta>/Prss21<tm1Anta> PMID:19571264
- Ppp1cc (protein phosphatase 1 catalytic subunit gamma): Ppp1cc<tm1Var>/Ppp1cc<tm1Var> PMID:17301292
- Bbs7 (Bardet-Biedl syndrome 7): Bbs7<tm1Vcs>/Bbs7<tm1Vcs> PMID:23572516
- Dynlt2b (dynein light chain Tctex-type 2B): Dynlt2b<em1Ktmr>/Dynlt2b<em1Ktmr> PMID:39827215
- Eno4 (enolase 4): Eno4<Gt(RRF299)Byg>/Eno4<Gt(RRF299)Byg> PMID:23446454
- inft9: inft9/inft9 PMID:14711786
- Odf4 (outer dense fiber of sperm tails 4): Odf4<em1Ktos>/Odf4<em1Ktos> PMID:36804949
- Tmem225 (transmembrane protein 225): Tmem225<em1Jliu>/Tmem225<em1Jliu> PMID:38246484
- Gnrhr (gonadotropin releasing hormone receptor): Gnrhr<tm1Bhr>/Gnrhr<tm1Bhr> PMID:24324164
- Selenop (selenoprotein P): Selenop<tm2Rfb>/Selenop<tm2Rfb> PMID:17311913
- Cfap57 (cilia and flagella associated protein 57): Cfap57<em1Qsh>/Cfap57<em1Qsh> PMID:36752199
- Actl7b (actin-like 7b): Actl7b<tm1(KOMP)Vlcg>/Actl7b<tm1(KOMP)Vlcg> PMID:36617158
- Cfap70 (cilia and flagella associated protein 70): Cfap70<em1Chnsr>/Cfap70<em1Chnsr> PMID:37352829; Cfap70<em2Chnsr>/Cfap70<em2Chnsr> PMID:37352829
- Akap3 (A kinase anchor protein 3): Akap3<em1Hqi>/Akap3<em1Hqi> PMID:31969357
- Dcun1d1 (defective in cullin neddylation 1 domain containing 1): Dcun1d1<Gt(RRR261)Byg>/Dcun1d1<Gt(RRR261)Byg> PMID:30653527
- Tmem232 (transmembrane protein 232): Tmem232<em1Shliu>/Tmem232<em1Shliu> PMID:37371084
- Wfs1 (wolframin ER transmembrane glycoprotein): Wfs1<tm1Koks>/Wfs1<tm1Koks> PMID:19664290
- Cyp17a1 (cytochrome P450, family 17, subfamily a, polypeptide 1): Cyp17a1<tm1Vpap>/Cyp17a1<+> PMID:15890676
- Cnot7 (CCR4-NOT transcription complex, subunit 7): Cnot7<tm1Tno>/Cnot7<tm1Tno> PMID:15107851
- Cul4a (cullin 4A): Cul4a<tm1.2Pra>/Cul4a<tm1.2Pra> PMID:21291880
- Odf2 (outer dense fiber of sperm tails 2): Odf2<Gt(XL169)Byg>/Odf2<+> PMID:20550699
- Iqub (IQ motif and ubiquitin domain containing): Iqub<em1Mngx>/Iqub<em1Mngx> PMID:36417862
- Cabyr (calcium binding tyrosine phosphorylation regulated): Cabyr<em1Osb>/Cabyr<em1Osb> PMID:27802166
- Cfap53 (cilia and flagella associated protein 53): Cfap53<em1Cya>/Cfap53<em1Cya> PMID:34124066
- Katnal2 (katanin p60 subunit A-like 2): Katnal2<m1Anu>/Katnal2<m1Anu> PMID:29136647
- Poc1b (POC1 centriolar protein B): Poc1b<em1Xjzha>/Poc1b<em1Xjzha> PMID:37070736
- Nme5 (NME/NM23 family member 5): Nme5<tm1Lex>/Nme5<tm1Lex> PMID:21746835
- Mkrn2 (makorin, ring finger protein, 2): Mkrn2<tm1.1Bhj>/Mkrn2<tm1.1Bhj> PMID:28008940
- Qrich2 (glutamine rich 2): Qrich2<em1Xdz>/Qrich2<em1Xdz> PMID:30683861
- Hipk4 (homeodomain interacting protein kinase 4): Hipk4<tm1b(KOMP)Mbp>/Hipk4<tm1b(KOMP)Mbp> PMID:32163033
- Entpd5 (ectonucleoside triphosphate diphosphohydrolase 5): Entpd5<tm1Rre>/Entpd5<tm1Rre> PMID:19176496
- Ccdc42 (coiled-coil domain containing 42): Ccdc42<tm1(KOMP)Vlcg>/Ccdc42<tm1(KOMP)Vlcg> PMID:26945718
- Kpna2 (karyopherin subunit alpha 2): Kpna2<em1Alfon>/Kpna2<em1Alfon> PMID:37456838
- Kpna4 (karyopherin subunit alpha 4): Kpna4<tm1Maoka>/Kpna4<tm1Maoka> PMID:33058343
- Septin12 (septin 12): Septin12<tm3Plk>/Septin12<tm3Plk> PMID:25588830
- Oca2 (oculocutaneous albinism II): Oca2<p-6H>/Oca2<p-6H> PMID:5565073; Oca2<p-25H>/Oca2<p-25H> PMID:5565073
- Pdcl2 (phosducin-like 2): Pdcl2<em1Ncvc>/Pdcl2<em1Ncvc> PMID:36278277
- Dcaf17 (DDB1 and CUL4 associated factor 17): Dcaf17<tm1.1Assi>/Dcaf17<tm1.1Assi> PMID:29907856
- Meig1 (meiosis expressed gene 1): Meig1<tm1Shpi>/Meig1<tm1Shpi> PMID:20004656

Further genes annotated to more specific terms (154):
Sgms1, repro20, Mff, Taldo1, Foxj1, Ccdc34, Ppp3cc, Slc26a8, Npc1, Rsph6a, Irgc, Lrrc23, Dpy19l2, Agbl5, Tex46, Ttll1, Ddhd1, Golga2, Spata33, Rnf133, Fkbp4, Nup210l, Dzip1, Ros1, Prss50,
Septin4, Lrguk, Slc72a1, Ttll5, Tent5c, Rabl2, repro28, repro50, Osbp2, Taf7l, Atat1, Lancl1, Pip5k1a, Ppp3r2, Oaz3, Zfp42, Armc12, Tysnd1, Gpx4, Gsk3a, repro2, Spag17, Ido1, repro26, Rxrb,
Adam7, Sec23ip, Spag4, Herc4, Cfap47, Dnah17, Gorasp2, Tnp2, Cfap97d1, Slc9a8, Spink2, Hadh, Henmt1, Atp1a4, Csnk2a2, swm2, Adcy10, Ggnbp1, Prm2, Guf1, Ica1l, Fyn, Ccdc62, Cfap54, Ncoa5,
Bbs1, Tsks, Prnd, Sypl1, Tekt2, Cox7b2, Ccdc188, Vdac3, Lcn8, Foxn1, Galnt3, Ing2, Bbs2, Smap2, Pick1, Pmfbp1, Gk2, Arl6, Mkks, Vps13a, Ahr, repro17, Bbof1, Tmf1, Cabs1,
Sun3, Dnali1, Fhl5, inft4, AU040320, Rimbp3, Tmprss12, Acrbp, repro21, Bcorl1, Odf1, Cfap58, Kcng4, Enkd1, Emc10, Spem2, Pla2g3, Golga3, Tpte, Ap1g1, Ccnyl1, Bmi1, Arsa, Cnbd2, Rfx2,
Hook1, Mtmr14, Neurl1a, Tssk4, Cdc14a, Gt(ROSA)26Sor, Ttc29, Agfg1, Dpcd, Bbs4, Foxi1, Tpgs1, Tekt3, Esr1, Ttll9, Cadm1, Tnp1, Cep70, Nsun7, Cmtm4, Bbs5, Xpo4, Slirp, Spatc1l, Sun5,
Ct55, Adgrg2, Misfa, Spag16

Identifier: MP:0008892
Synonyms: abnormal sperm flagella; abnormal sperm tail
Parent terms: is a teratozoospermia; is a abnormal motile cilium morphology
Child terms with annotated genes: absent sperm flagellum (55); detached sperm flagellum (20); kinked sperm flagellum (58); coiled sperm flagellum (64); short sperm flagellum (71); hairpin sperm flagellum (29); abnormal sperm connecting piece morphology (21); abnormal sperm midpiece morphology (134); abnormal sperm principal piece morphology (48); abnormal sperm end piece morphology (9); abnormal sperm axoneme morphology (87); multiflagellated sperm (13); abnormal sperm flagellum thickness (14); abnormal outer dense fiber morphology (42)
